Organism: Mus musculus
Source: Enrichr library MGI Mammalian Phenotype 2017
Set type: genes associated with a phenotype

Genes (21):
- Cdh23 (cadherin related 23 (otocadherin))
- Chd7 (chromodomain helicase DNA binding protein 7)
- Clic5 (chloride intracellular channel 5)
- Fign (fidgetin)
- Cycs (cytochrome c, somatic)
- Grxcr1 (glutaredoxin, cysteine rich 1)
- KCNE1B
- Kcnq1 (potassium voltage-gated channel, subfamily Q, member 1)
- Lhfpl5 (lipoma HMGIC fusion partner-like 5)
- Tbx1 (T-box 1)
- Lmx1a (LIM homeobox transcription factor 1 alpha)
- Myo6 (myosin VI)
- Nr4a3 (nuclear receptor subfamily 4, group A, member 3)
- Pcdh15 (protocadherin 15)
- Rubie (RNA upstream of Bmp4 expressed in inner ear)
- Slc26a4 (solute carrier family 26, member 4)
- Sobp (sine oculis binding protein)
- Sox2 (SRY (sex determining region Y)-box 2)
- Tbx10 (T-box 10)
- Ush1g (USH1 protein network component sans)
- Zeb1 (zinc finger E-box binding homeobox 1)

Gene set: MP:0001395 bidirectional circling
